Organism: Pseudomonas aeruginosa PAO1
Source: Gene Ontology annotations
Aspect: molecular function
Evidence codes: IBA biological aspect of ancestor; IEA electronic annotation

Genes annotated directly (1):
- thrS: enables, IEA; IBA

GO term: threonine-tRNA ligase activity
Catalysis of the reaction: ATP + L-threonine + tRNA(Thr) = AMP + diphosphate + L-threonyl-tRNA(Thr).
Identifier: GO:0004829
Synonyms: threonyl-tRNA synthetase activity
Parent terms: is a aminoacyl-tRNA ligase activity
